E2F6 (E2F transcription factor 6)
Homo sapiens, ChEA3 tissue library, breast

Content: genes co-expressed with the factor in samples of this tissue

Co-expressed genes (300):
NOL11, COIL, BCAS2, SKA2, PRMT6, TRIM37, THOC7, TDG, PSMD7, PSMD12, NRAS, PSMD6, PFDN4, USP32, DCLRE1B, HMGN1, TBC1D30, CSDE1, MAPK6, SIKE1, RPS6KB1, AAGAB, SUMO3, TLK2, GID8,
COX7A2L, PSMA4, TUBD1, SUPT4H1, AP4B1, APPBP2, TIMM8A, CBX3, LYSET, CEP15, HIPK1, CCDC170, BRIP1, FREM2, PRELID3B, FTSJ3, ATF1, AP4E1, RAB22A, ZFP1, PPM1D, UBL3, RAD23B, TBK1, GSKIP,
RAE1, GON7, FAM217B, SAE1, RBM8A, PSMC1, TBX2, GABPB1, ATP5F1E, ENOX2, TMEM18, SPOPL, SMIM15, ISOC1, SRSF1, EIF5, DHX40, CLTC, MREG, H3-3B, SPPL2A, HEATR6, HENMT1, RAN, TAF11,
GZF1, NCOA3, PPP2R5E, OTUD6B, IREB2, RTF2, TOP1, GNPNAT1, RPE, CAND1, CENPN, SETD3, PSMC6, DCAF13, MSL3B, TATDN1, TIMCC, RAD51C, TRPM7, TSN, VAPB, TPD52L1, SNRPE, POLE3, VTI1B,
FANCI, RNF139, BAG5, BZW1, SKIC8, ARPP19, FAM120AOS, CTCF, RABIF, INTS2, BRI3BP, SET, SLC25A15, IL17D, SLC25A24, UTP18, MBD4, ZNF572, PSMA7, LEO1, CCDC47, TDH, RFC3, RP11-382A20.3, COA4,
RAB39B, CALM1, CHMP2B, DYNLL2, DSCAM, TMEM38B, BCAS3, TIMELESS, DCPH1, STRBP, TMEM164, DBF4, NELFCD, SOCS4, DCTPP1, TACO1, LRRC37A16P, NRCAM, RPL30, SLC35B1, RMND5B, BOD1, MCM6, PHTF1, PSPC1,
PCDHA6, ATXN7L3B, SMG8, PPP2R2C, DDX43, TMX1, HSBP1, PLPPR5, RPL41, TAF7, PSMC5, TPTE, USP10, YEATS4, NUFIP1, STK26, ALKBH1, PKIB, COX7C, TTF2, MYO5C, SFXN1, SLC25A38, HMGB1, NMD3,
SMARCD2, PSMD14, EBAG9, TMEM183A, VBP1, ACP1, LSM3, NME1, ZNRF1, MORF4L1, RPP40, NME2, CSTF2, RUMY4, PRIM1, GNA13, RNASEH1, TYW2, NHP2, B3GALNT1, EIF2S1, CDK4, TRIAP1, RPS7, ZBTB2,
NBN, RPL32, SNRPG, CDYL2, SLC9A2, MAIP1, TCFL5, VPS72, DPM1, PARD6B, TOP2B, OSGIN2, MOB4, GPHRB, JPT2, COMMD10, HTR1E, UMPS, MED13, NTAQ1, MANEAL, SNX4, GLRX5, ATP5MJ, NUCKS1,
HAT1, MYL12B, RAMAC, GTPBP4, BLM, RPAP3, PGP, SUMO1, DNPEP, ENSA, ATMIN, SYTL5, ZMYND8, SULF2, RPS15A, METTL2A, SPTSSB, DCAF7, HMGB3, SRBD1, STX6, EED, PRR11, VANGL1, VTA1,
PPP1R3D, MTCH2, ETFA, MRPS23, LLPH, HNRNPLL, GREB1, KRT18, ZBTB26, COX14, XPOT, EMC8, MSX2, RNF223, RBBP7, NSMCE2, CSTF1, PRMT9, MRPL19, ZDHHC20, HNRNPF, TDRKH, BARD1, PAPOLA, LAPTM4B,
RMI2, TIMM9, UQCC4, CCNE2, ENOPH1, DNAJC22, MOAP1, CBX1, NEDD1, OARD1, DNAAF2, HMCES, SNRPD3, PSMC2, MRPL30, EIPR1, BRMS1L, TMEM97, MRGBP, HMGN2, MTHFD2, MAP10, HNRNPC, STX17, DHX9
